Gene list: H3K27ac_H9 (part 1 of 2)
Species: Homo sapiens
Database: Harmonizome dataset Roadmap Epigenomics Histone Modification Site Profiles
Set type: histone modification site profile
Association: gene-histone modification site profile associations by modification of histone near gene in cell or tissue
Measurement: histone DNA-binding by ChIP-seq

Genes (3443):
ALG2, CLN3, WEE1, ING3, INO80C, PWP1, AKAP12, ABCC10, WDR7, COX8A, SLF1, PGAP1, MRPS21, FAXC, HNRNPA3, NIF3L1, CYTOR, JTB, PHTF1, NUP54, ZFAND3, HADHA, SLC35E1, SNRPD1, NCOA5,
MRPL58, LOC100506713, SMIM13, CADM2, IFT80, ATAD5, ERCC6L2, ZNF273, MELK, PCNX2, OTUD1, ETNK1, CCAR1, NFKBIA, CRISPLD1, SDHC, PCBD2, BPHL, RAD51AP1, TOR3A, TNFSF9, TAX1BP3, AP5Z1, UQCRQ, YIPF6,
ZNF785, TRAPPC3, CA11, USE1, PRIM2, H2AC8, VDAC3, ATR, RAB19, INTS3, CYSTM1, FZD3, ODF4, NSUN2, SNRPF, SF3B5, PTS, FLCN, CCL2, TM2D1, AASDH, STRADA, AFG3L2, PSMC5, TTK,
ACADVL, OGA, MOSPD3, ATP6V0C, ERCC6L2-AS1, FANCL, SPOPL, SLC39A9, TMBIM6, KIF20A, MTRF1L, ODAD3, SKAP2, STRN, RHEB, USP4, TMCO1, ANKRD13C-DT, CCDC47, FARS2, NR1H3, MIR1281, CC2D1A, TSPYL4, CC2D2B,
KDM8, DAO, SLC4A1AP, CASP3, CCNG2, DDB2, UBAP2, HNRNPA1P10, ESR2, MLLT3, CEP20, KRABD5, DNAH7, FBXL5, TMEM223, NIPBL, TROAP, SLC25A38, YAE1, ACTR3, IP6K2, YTHDF3, CNPY4, ING2, BORCS5,
HIPK3, TRIM44, SLBP, AKT2, BOD1L1, SELENOI, DEPDC5, MIR4311, PCYOX1, GOLPH3, ARMC1, FURIN, DCUN1D5, CENPC, DNA2, FDPS, BEX3, RGL1, MTMR9, PIK3CA, PICALM, SLC25A36, KIFBP, LHFPL1, NPAT,
PLOD1, H3-3A, WDR41, SLC35D3, C14orf119, MRPL15, LETMD1, RUNDC1, UBTD2, ATP23, DDX59, ZGRF1, ZUP1, NFS1, DDX41, ANGPT1, RBM33, ADI1, ZNF326, TLCD1, MBD4, MPI, SPCS1, ETFDH, TECPR1,
NKAPD1, C11orf71, TMEM131, KCTD2, LSR, TEN1-CDK3, TELO2, ATP5PD, PFKFB4, CHTOP, ILF2, PHF6, RRP8, PIM2, RPSA, ZNF586, CWF19L2, PPHLN1, SLC30A7, LRIF1, RTTN, PDSS2, RNF113A, TFB2M, HAX1,
NARS1, ZNF76, C4orf36, PPM1G, RWDD1, RB1CC1, USF1, TMEM258, IFT70A, MRPL35, TWNK, NCBP2, STC2, PCK2, NCAPG, FBXO30, CDC42BPA, CARF, RAB17, ILF3, GMPR2, COPS4, MDM2, XPO1, EIF2B2,
CD9, ZNF271P, SRSF3, TNNT2, C1orf74, POGZ, PALS1, PSD3, DPM1, AGL, BANF1, LACTB2, TMED3, MDH2, MAP4K4, TIGD4, SNORD75, HTR2C, ITFG2, TPI1P2, CCNYL1, TESK1, PSMB2, BTAF1, HEXA,
BDNF-AS, IMMP1L, NKTR, KCNMB2, NRF1, ITGB3BP, KAT5, TMEM209, UBE2B, KRAS, MMUT, ZSCAN22, AP5S1, RIC8A, ZNF622, PSMD9, NT5DC1, RPA2, WBP2, UBAP1, H2BC13, SLC26A6, ZNF136, NDUFB4, CENPO,
CYP27B1, PCYT1A, VPS35, POGK, PECR, ZNF10, EED, CHN1, GCC2, ZNF564, DGUOK, SPRY2, CFAP20, HSPA5, CORO1C, WDR11, ZNF850, ACAD9, SMG9, CCND2, PIGP, KDM5C, SEC23A, IFT74, METTL23,
LOC344967, SCG5, NVL, ZNF93, RNH1, GCDH, UBQLN1, ZNF592, ZBTB48, SHOC2, C4orf33, C5orf24, PPWD1, ARL15, OCIAD1, HBS1L, LYPLA1, NMT1, CRY1, PRPF3, HNRNPUL2, TNFAIP8, GSTA4, COPE, PPP1R3F,
TXNL4B, ASB1, NOP16, TTC32, PNP, TIMM22, CMPK1, KCTD11, ATXN2, ENAH, RBM10, SPATA20, CDCA7L, FBXL18, TMEM179B, LLPH, GPC6, RAB24, AP1M2, EXOC5, SPOP, SPPL2A, USP19, ZFP36, HNRNPDL,
EFCAB13, ZNF559, GTPBP8, MRPL55, TNRC6A, ATF1, PSMB1, BRAP, SPCS3, BZW2, PLEKHO2, ACIN1, POLE3, TLCD5, CYREN, FNBP4, WDPCP, EIF4B, NT5C2, DDX17, METTL16, SEC14L1, LOC100507250, RNU6ATAC, EXOG,
AZI2, RAD1, ZNF91, LOC100270746, DPPA4, DNTTIP2, ATG9A, ERAP1, INKA2, KIAA0753, ZNF680, RPUSD4, ZNF627, FOXM1, RARG, H3P6, TENT2, CD248, ETFRF1, CER1, RNASEK, SRSF10, AIMP2, PANK3, RBM47,
NAGK, ZBTB5, TPGS2, GORAB, PPP4R3B, MICOS10, RSRC1, SYPL1, AUNIP, RANBP9, GHITM, ZCCHC9, PRDX6, ETV3, ZNF738, MAGED2, LPIN2, MIR1538, CLNS1A, PGLS, FAT1, TMED4, EFCAB11, DMAC2L, TMEM41B,
ZNF335, RBM8A, LEFTY1, DAD1, NONO, LOC100288846, MARCHF6, ARID4B, LRRC23, PRKAA1, GOLGA2, ALX1, TNKS2, PEX3, TTLL6, TMEM216, MIR4781, IFT20, FUZ, NDUFB9, MBNL1, DLAT, ESYT2, SNHG20, MDM4,
MARVELD2, NPC1, AASDHPPT, SETD5, NINL, DNAAF19, PCM1, NUP153, KIAA1958, RAB3GAP1, LARP4, UBE3B, RASA1, ZSCAN2, TMCC1, ASB16-AS1, TMX2, CD2BP2, DMTF1, DHX30, SREK1, OIP5, AKAP7, RBM12B-AS1, ZNF624,
RAB28, CTNNA1, RNF44, UTP25, PDLIM2, DR1, ZSWIM7, RPS12, PRPF4, PRPF8, DDX11, UBQLN4, TOMM70, ANGEL2, ZNF710, RTCA, PIN4, NUDT12, ZBED3, TBC1D15, VPS26A, TBK1, PTCD2, MBTPS1, C2orf42,
EME1, PRMT7, GGPS1, ZFHX2, BTBD17, ABCG2, FGF21, CCDC85B, PRC1, LRRC8D, RNPC3, CBR4, ZNHIT1, CISD1, GNAI3, HMGN5, SPMIP3, TOGARAM1, DNAJB2, VTI1B, RPA1, GABPB1-IT1, USP32, BLM, ATAD2B,
CREB1, ZNF697, ABCB6, ZNF281, OFD1, BROX, STAT1, LOH12CR2, HNRNPA2B1, SMG7, TBC1D22A, USP42, ARHGAP19-SLIT1, PHIP, CARD8, SMC1A, BORCS7-ASMT, ZNF143, HSD17B4, QARS, CNOT9, CCNL1, C12orf43, PPP2R5E, ULK4,
SEC22C, GABPA, NDUFA9, YWHAH-AS1, NCOA7, SNORD26, NOL11, COG2, ZNF775, PABPC1L, TUT7, ETAA1, DHDDS, LPAR2, EIF1AD, TOMM40, MIR3613, SFPQ, NUDT3, ATP1A1, STK38, PIK3R3, EIF3M, CXXC5, PTGES3,
MOCS3, HNRNPR, H2AC15, STIL, RPS20, MIR4429, MIR632, CDK11A, MED23, SH3BGRL, DSE, ROCK1, SSB, CDC42EP3, CCNB2, ARHGEF40, PIP5K1A, ADAT1, CRADD, LRRN1, RBL1, CCDC7, NDE1, ISG20, CAAP1,
ASH2L, DPH5, PEX1, RECQL, PLEKHA4, ZNF200, KMT5B, H2BC4, DISP1, BMS1, KIF2A, TMEM50B, ABI2, HYOU1, TFIP11, UBE2M, VWA8, GNPNAT1, RNF19A, ANKRD13C, LOC100506804, ZMAT3, NXF1, SF3B2, RELCH,
MTDH, MGME1, DLEU1, PHAF1, H3C6, ZNF350, PSPH, TSPYL3, YBX1, RPUSD3, RFC4, CWC25, SLC66A3, TRMT1L, LCMT1, KRIT1, PSAP, TUBG1, PMF1-BGLAP, NDUFAF5, CACNA2D1, H2AC12, S1PR2, TMEM68, GALNT3,
MRPL39, UVSSA, NR2C1, CARS1, SERTAD2, ALDH9A1, ZER1, RIPK2, CNOT3, RBM18, C10orf105, NOA1, MT1F, AP1AR, UXT, MRPL45P2, THRAP3, MEAF6, GOLT1B, RNF40, RAB11A, BET1, TRAF3IP2-AS1, COQ4, MRTFB,
KLHL4, CHD6, MRPS31, HDGFL3, MIR4697, MTHFS, WDFY3, ATP6V0A4, METAP2, PTRHD1, CTNNBIP1, ORMDL3, C3orf52, C21orf58, TMEM53, PMS2P4, RUFY2, GLCCI1, PLOD3, SEC23B, PSMD3, GLA, RRP15, DERL2, NUDT4B,
ARMC8, KIF24, APOM, CIRSR, CCT7, ZNF215, DDX60, FUS, ZBTB35, MDK, TFAM, LOC375196, TMEM183BP, PRMT9, SLFN13, SYCP2L, ZNF426, SCAMP3, PBXIP1, AGA, CABYR, MIR4741, EBAG9, TMEM164, EID1,
PPIL1, CCNT2, UNK, CNPY3, SASH1, DDX20, PNPLA4, RICTOR, UFSP2, RAD23B, LSM14A, RAB4B, ARK2N, ASPH, PBDC1, KIAA0586, NGRN, SNORA68, COX20, ZNRF1, ZRANB3, BCL6B, MRPS33, TTC17, GRAMD1B,
APEX1, DUSP16, H2BC11, MAPDA, ARHGEF10L, DDIAS, RIGI, RNLS, BCDIN3D, HAT1, CCNG1, TSC22D1, MIR4669, USP48, BABAM2, SPECC1L, HVCN1, ABHD18, PHF21A, PPP6R3, XRCC6, MAN1A2, TXNDC17, ANLN, TRERF1,
CNOT7, SKIC3, IST1, TNNI1, ABL1, CD300LG, PES1, SSBP1, ECHDC1, ZNF846, TRIM41, INTS7, SPATA17, PPIH, RNF139, HSCB, TTI1, COPS2, TTI2, GNL3L, ATG14, RHBDD3, TRIM24, YEATS4, AP3M1,
HARS1, WSB2, POLR2K, CEP70, LRIG2, EPM2A, ADRM1, MTIF3, FABP7, LARP7, DPY19L4, CUTC, LRCH4, RBM26-AS1, DDX6, PPIL4, MIR3124, CD164, GTF2A1, TAF1, SLC44A1, GBA1, SCAF8, BMP2K, PTAFR,
SDR39U1, MRTO4, RPP38-DT, TMEM169, CASC2, ZCCHC8, FAM86DP, TRMT61B, KCTD10, MRPL42, ZNF700, MIR3650, XKR9, UTP23, LAMC1, AGO3, HPS4, MIR4442, SLC25A6, VWA1, HMBS, GABPB1, MTPAP, NT5C, SNORA64,
NME6, FBXO28, MCM3, ITPRIP, DESI2, KYAT3, CA14, RSRC2, WTAP, KIAA1328, IRF6, KPNB1, RCC1L, NODAL, C17orf100, C4orf46, ZNF345, DKC1, INTS4, PRRC1, CHIC1, CPEB4, ZNF790, SMC6, DCK,
FIRRM, FAM149B1, PPIG, DHX35, ECD, HMGCL, SORL1, MAGED1, THAP7-AS1, MEX3A, DUS3L, SIRT5, DCTN1, HEATR1, HMGB2, HDHD2, NAA50, MTF1, RRP36, EFCAB7, DDX46, PYROXD2, ACLY, CTPS1, CCDC124,
NICN1, C12orf57, GFM1, C11orf58, HNRNPUL1, KPNA5, EXO1, LOC643339, CEP44, IPMK, RPL14, GJB7, KAT7, CALU, PPP1CB, CCNA2, STPG2, GOT1, DARS2, SNORD36A, NDUFV2, MFAP1, ROCK1P1, DGCR11, LINC02716,
LRR1, LOC100289230, FANCC, BUD31, CNOT4, NIPSNAP3A, LOC644656, RPRD1B, ARL2, TRAPPC8, KATNA1, TAF15, HNRNPC, MLH1, SLC25A3, CMTM4, FADS2, ZNF107, TMEM187, TIMM9, LRBA, HNRNPH3, TUBB3, PI4KB, ZDHHC5,
ANKRD17, MYO7A, MSH2, FGFR4, TMEM116, NUP85, ZNF184, UBXN1, DCTN6, KIF15, HTR1E, MARF1, SLC25A32, ADAMTS16, RSL24D1, HELQ, ZNF33A, ZNF408, LOC100506548, SENP1, COX7B, SEMA6A, SRRT, LARS2, MAPKBP1,
NDUFB1, USF2, ADPGK, ZBED11, SNX5, ZNF100, NUP155, APIP, DLST, MSRA, PRKAB1, ZNF620, RPRD2, WDR77, FBXO11, IPPK, HUS1, APLF, MIR4453HG, ATG3, ANAPC1, ARRB1, LOC100289511, DNAJC27, RPL35A,
RAB1B, ZC3H15, SLC25A53, SLC35F5, FLOT2, OGG1, GLYCTK, LOC256880, NELFA, MRPS14, ST7-OT4, SCARNA13, BCL10, RNMT, GNL3, UBN2, SLC50A1, ABCF2, PSMC2, TRANK1, TYW3, ZMYM4, SAP30, FGGY, CCT4,
UBA52, SNRPA, SDCBP, CLYBL, PC, ARHGEF16, CAMK4, SRPK1, LRATD2, FIGN, TSFM, SMURF2, ANO10, ARHGEF12, YJU2B, TMEM80, PPP4R1, CENPK, TSEN2, PANK1, PDCD10, G6PC3, H2BC18, HYCC2, NMB,
H2BC10, DDIT3, SCG3, RAD51D, GUCY1B2, CBX5, AHCYL2, GMPS, ZNF264, ALG6, COA6, RSBN1, TUBGCP3, KPNA4, PLK4, SPIN3, ARHGEF1, MCM8, MBIP, SUMO1, SFSWAP, SERINC5, CEP170, TOP2B, MIR423,
GPRC6A, AHSA1, ATAD2, NKIRAS2, ZNF254, ATG16L2, UTP11, OLA1, PPP3CB, PRKDC, PLA2G3, ZDHHC9, DIDO1, MACC1, GTF2H1, SAR1B, OCEL1, PSMA5, SREBF1, C9orf72, MIR760, PHPT1, PCF11, BRCA1, TMEM91,
CZIB, MRPL11, SNORA13, PDK1, SLC15A2, CEP192, MTHFD2L, HIF1A, SHLD1, PSMA3-AS1, NME7, ZSCAN26, GOLGB1, FAM3A, SNORD116-4, ADAM17, IWS1, MIR200C, VPS33A, CD109, DDX39A, MSMO1, NCK1, BBS4, PRPF6,
CENPI, DCAF6, ACOT13, BCL2L13, SRR, BRMS1L, ZNF114, ARMC5, EP300, TOPBP1, TCN2, EIF3F, DHRS7B, H2AC13, SECISBP2L, ODF2L, AMN1, PGRMC1, HEXB, SUCO, H2AC20, PGM1, IPO8, JUP, TRIM71,
AKR1A1, STAMBPL1, MMS19, ZC3H6, SRRM1, RSU1, RPN2, ARMC10, VPS37A, GMFB, CNIH1, NEDD8, NUP214, EIF3D, SPEN-AS1, LOC440700, RNF125, TMEM126A, NAMPT, LOC374443, ZNF20, ZNF669, KLHL28, CENPL, MIR372,
WDR1, TP53BP1, BMS1P4, HNRNPK, CCDC12, DCLRE1B, ERP29, HESX1, JMJD1C, NANP, CAGE1, CACFD1, MIR371B, SMARCA1, TAPBPL, SHQ1, CEPT1, PDCL3, MED16, FBXO40, HAUS8, TIPRL, UFC1, TMEM183A, ARID4A,
EFCAB6, TIMM13, TMEM237, RUVBL1, TUT1, DESI1, RHBDD1, CLK2, MNT, CRCP, H2BC26, TMEM59, FNBP1L, SCFD1, PIAS2, NECAP2, BRIX1, TRIM62, KLF7, EBP, HNRNPA1, MAP3K3, ATP5MC3, CENPN, GNB2,
THAP10, CCT6A2P, SCYL2, TOR1AIP1, EZH1, GATC, CPSF2, LOC286189, POLE2, CCNT1, DCAF7, APTX, DHFR2, PGGT1B, CIART, TAF2, PPIA, ASTN1, ATG4B, ETV6, EFTUD2, LOC100133315, PRTFDC1, MIR2110, HSPE1-MOB4,
TATDN1, POC1A, ASPM, SPTSSA, TNFRSF1A, SLC45A2, XPO4, COPZ1, ARHGAP18, RBM12B, BTBD8, METTL25, H2AC25, PLPP6, RFX1, SP4, FITM2, CDIN1, CDC40, ZNF816, SPRED1, GPR19, RMI1, CCDC171, PEX13,
HPS5, MRPL1, ZNF8, CDKAL1, COX7C, DSCC1, SLC9A8, OSER1, TMEM41A, FBXO24, F2RL1, KAT6B, H4C9, H2BC6, ARFIP2, CDKL4, COX17, TRIM23, SLIRP-OT1, MKRN2, IL4I1, FKBP15, TRPS1, SLC35E3, MEF2B,
PET100, CDK2AP2, SNUPN, ZFP91, TSLIG3B, SLC15A1, OXSM, G3BP2, RAB1A, ADAT3, TRPC4, SELENOW, IL17RD, ATP5F1C, TRMO, NDC80, SKIL, EXD2, SEPTIN7, IBTK, CCT6A3P, OVOL2, USP11, WDSUB1, STXBP3,
PSMC6, TEAD1, AMACR, TRIR, FBXL9P, PAFAH1B3, UTP3, NOP53, ZSCAN21, RNF187, LPCAT4, ATAD1, STT3A, G3BP1, ESRP1, ADAMTS19, ANXA7, BBIP1, RBM4B, TRAPPC13, GALK2, SRFBP1, RAPGEF2, UBE2V2, HDLBP,
MRPS18C, NEXN, NEK2, RBM34, ERC2-IT1, FLVCR1-DT, SETMAR, FIS1, MRPL45, PGD, ZNF398, CHURC1-FNTB, HBP1, TRAPPC1, ZNF438, ERG28, XPR1, MRPL9, RAB2B, SARAF, PSME3, LOC645434, TXN2, PPP2R3C, BAZ2B,
COQ7, WDR12, CHMP3, CAPRIN1, WDFY2, STAT6, NPLOC4, LOC728752, HAUS4, TBC1D7, SLC38A12, MAN2A1, EFR3A, ZNF816-ZNF321P, WBP1, CYB561A3, SNRNP27, RAP1B, CCDC191, LZIC, ZBED6, RPAP2, DYNC1LI1, SLC7A6OS, PGP,
TTC23L, EYA3, ANKRD37, ARF4, THOC1, MIR4645, VAPA, GRPEL2, PCNP, SLITRK6, GPR176, LOC100129931, ACTN1, HINFP, GJB4, SH3BP5L, MYLK-AS1, ARSK, MRE11, TYW2, LOC643770, KCNE3, C11orf16, MASTL, DGKA,
ANKRD40, NUDT2, PCDHB2, BICD1, KDM1A, HSPA4L, LIPT1, NOL3, RCL1, RSPH3, MTG2, DCAF11, CDC123, INPP5F, NCLN, TTC41P, ACP2, ITM2C, CAP1, ZNF181, RPL13, CLDN6, TRAPPC4, LRRC1, ILK,
ZC3HAV1L, NDUFS3, EXOSC4, THAP9, NUDCD1, RGP1, RAN, GIN1, RPL27, DVL2, RNF13, LTN1, ABHD11, RPL22L1, EIF3K, PFDN4, AHCTF1, ZNF506, GLMN, SMCR8, PBX2, NT5C3A, PITPNC1, SPG11, ZNF461,
MACROH2A1, NMNAT1, CCNH, RMND5B, LONP1, NUDT9, RIF1, POT1, NUCKS1, ATP6V1H, MOV10, RPL39, COQ10B, PSMD1, THAP8, ZNF614, CCDC17, PTPN9, CCDC90B, ENY2, ZRSR2, PSMD14, NBEAL1, RHNO1, ERBB3,
RGS5, PIGN, NDUFB11, SRP19, ZWILCH, MRPL47, METAP1D, OGT, FLJ42351, TAFA4, RNF168, STN1, PCDHGC4, C9orf85, LDAH, MAK16, PALM2AKAP2, CISD2, PHF10, SIAH1, SEM1, YIPF4, ZNF724, MIR205, NGDN,
ATP6V0E1, XPC, PAAF1, NBR1, USP8, TIMM10B, TMEM167A, PPP2R5A, FAM151B, DMC1, PAPOLA, ERBB2, PTBP3, BRD10, RNF121, UPK3B, LETM2, DCPH1, LRP10, CYB5D1, PLBD1, NFATC3, CTDSPL2, MAK, RAB23,
PRKRA, ZNF621, CFAP90, BRD8, EGLN3, BTBD9, VCF1, CYCS, NPM1, DZANK1, OGDH, ERH, MIR1539, INO80, H2AZ2, GGN, ZFC3H1, ZNF106, EIF4A3, PHF23, METTL4, CCDC66, NTPCR, BRME1, SMG1,
BICRAL, NLGN4X, ZNF845, GATAD2A, RUSC1, USP15, MRPL43, PRR15, LRRC49, CELF1, NDUFA11, COG5, CHCHD5, CTNNAL1, ZNF146, AHI1-DT, CCDC174, COPG1, C5orf22, SMG7-AS1, ACTB, AFG1L, ROMO1, ZNF18, ZNF513,
PHLDB1, GPBP1, XIAP, CLHC1, RAD54L, TRIM59, CDC23, PCMTD1, RC3H2, METTL6, SRF, MICU2, ANO6, TRIOBP, SSX2IP, ZSWIM4, RPL7, UQCRC2, USP1, AP1G1, MGAT1, NUP98, TRA2A, AFF4, PRPF38B,
RESF1, TLE1, GANC, NCAPD2, ELL2, PLA2G12A, MIS18BP1, SAP18, DTWD2, EPC2, KAZN, GRWD1, CIDECP1, ELOVL7, STRA6, ZNF561, SGF29, RPL7L1, ALS2, PRDM5, ZNF544, PCNA-AS1, CSNK1G1, SNORD55, CWF19L1,
ZNF500, LARS1, NCKIPSD, PHF8, TAF11, PHACTR4, PAN3-AS1, SCARNA2, RND1, DRC8, PSMC3, SEC11C, ZNF678, BOLA3, H2AC7, CNOT11, STK32A, RAB5IF, NGLY1, LINC03040, EXOC6B, LRRC40, BCL7B, SNX3, ZBTB45,
PIP4P2, INAVA, AGPS, IVNS1ABP, CPLANE1, COPS7B, MRPS9, PURB, BLOC1S2, SPAG8, ZNF274, GTPBP1, FRMD6-AS1, ZNF69, C18ORF21, SOX2-OT, TMEM161B, PLA2G6, PIF1, PRDM4, RAPH1, ANKS3, USPL1, TMEM128, SNX13,
RIOK2, MTBP, LPP, WWP2, TRIM37, ACTR1B, HES1, RBM27, SEH1L, CEP350, RAB4B-EGLN2, PRH1-PRR4, WDR35, INTS6, MBD5, ZNF639, CDK18, RMND1, TBC1D2, KLHL12, SMIM14, YY1AP1, DCP2, SLC30A6, IRS1,
FAM91A1, SRD5A1, TTC8, MICOS10-NBL1, ATF7IP, PXT1, EAPP, SNX17, ASF1B, NDEL1, CFAP410, VMA21, ADGRL2, KIAA0825, APOBEC3C, GMEB2, MRPS27, MSANTD3, DNAJC10, ZNF701, FEN1, SLC16A1, SENP7, ERAL1, PAK1IP1
